microRNA set: regulation of cellular extravasation
Species: Homo sapiens
Database: miEAA, miRPathDB GO Biological process mature

microRNAs (1):
- hsa-miR-146a-5p
